farnesyl diphosphatase activity
Danio rerio, Gene Ontology annotations

Catalysis of the reaction: (2E,6E)-farnesyl diphosphate + H2O = (2E,6E)-farnesyl phosphate + phosphate + H+.

Identifier: GO:0120557
Parent terms: is a polyprenyl diphosphate phosphatase activity
Aspect: molecular function
Evidence codes: IEA electronic annotation; ISS sequence or structural similarity

Genes annotated directly (2):
- nudt18 (nudix (nucleoside diphosphate linked moiety X)-type motif 18): enables, ISS; IEA
- plpp6 (phospholipid phosphatase 6): enables, ISS; IEA
